Organism: Homo sapiens
Source: Enrichr library Rummagene transcription factors
Set type: gene sets mined from supplementary tables of open-access papers
Resource: https://rummagene.com/

Genes (65):
- ABHD15 (abhydrolase domain containing 15)
- ADAT2 (adenosine deaminase tRNA specific 2)
- AFF4 (ALF transcription elongation factor 4)
- AREL1 (apoptosis resistant E3 ubiquitin protein ligase 1)
- ATP2C1 (ATPase secretory pathway Ca2+ transporting 1)
- BASP1 (brain abundant membrane attached signal protein 1)
- CCDC200 (coiled-coil domain containing 200)
- CCDC33 (coiled-coil domain containing 33)
- CCPG1 (cell cycle progression 1)
- CFLAR (CASP8 and FADD like apoptosis regulator)
- COL6A6 (collagen type VI alpha 6 chain)
- CORO2B (coronin 2B)
- COX20 (cytochrome c oxidase assembly factor COX20)
- DAB2IP (DAB2 interacting protein)
- DNAI2 (dynein axonemal intermediate chain 2)
- EPS15 (epidermal growth factor receptor pathway substrate 15)
- EXT1 (exostosin glycosyltransferase 1)
- FAF2 (Fas associated factor family member 2)
- FBLN2 (fibulin 2)
- GATA6 (GATA binding protein 6)
- GFOD1 (Gfo/Idh/MocA-like oxidoreductase domain containing 1)
- GMCL1 (germ cell-less 1, spermatogenesis associated)
- GMCL2 (germ cell-less 2, spermatogenesis associated)
- GRIA1 (glutamate ionotropic receptor AMPA type subunit 1)
- GRXCR1 (glutaredoxin and cysteine rich domain containing 1)
- HECTD1 (HECT domain E3 ubiquitin protein ligase 1)
- HKDC1 (hexokinase domain containing 1)
- HOXA1 (homeobox A1)
- ICE1 (interactor of little elongation complex ELL subunit 1)
- IPCEF1 (interaction protein for cytohesin exchange factors 1)
- IYD (iodotyrosine deiodinase)
- KAZN (kazrin, periplakin interacting protein)
- KDM8 (lysine demethylase 8 (putative))
- KIF4A (kinesin family member 4A)
- KIF4B (kinesin family member 4B)
- LDHAL6A (lactate dehydrogenase A like 6A)
- LDHAL6B (lactate dehydrogenase A like 6B)
- LMNB1 (lamin B1)
- LRRC59 (leucine rich repeat containing 59)
- MX1 (MX dynamin like GTPase 1)
- MX2 (MX dynamin like GTPase 2)
- MYO5A (myosin VA)
- NEDD9 (neural precursor cell expressed, developmentally down-regulated 9)
- NTN4 (netrin 4)
- OASL (2'-5'-oligoadenylate synthetase like)
- OR4K5 (olfactory receptor family 4 subfamily K member 5)
- OSR2 (odd-skipped related transciption factor 2)
- PDE7B (phosphodiesterase 7B)
- PIK3R4 (phosphoinositide-3-kinase regulatory subunit 4)
- PLA2G2A (phospholipase A2 group IIA)
- PPP2R3A (protein phosphatase 2 regulatory subunit B''alpha)
- RANBP3L (RAN binding protein 3 like)
- SERPINB9 (serpin family B member 9)
- SGK1 (serum/glucocorticoid regulated kinase 1)
- SMYD3 (SET and MYND domain containing 3)
- SYNJ1 (synaptojanin 1)
- TNFAIP3 (TNF alpha induced protein 3)
- TRIM9 (tripartite motif containing 9)
- TRIO (trio Rho guanine nucleotide exchange factor)
- TRPC7 (transient receptor potential cation channel subfamily C member 7)
- UBC (ubiquitin C)
- ULBP1 (UL16 binding protein 1)
- ULBP2 (UL16 binding protein 2)
- ULBP3 (UL16 binding protein 3)
- ZNF704 (zinc finger protein 704)

Set: PMC6499311-supp Gr.243345.118 Supplemental Table S8.xlsx-S8E Het1A-GATA6 2D 5X open-Nearest Ensembl GATA6
Study: PMC6499311
